# Chronic erosive gastritis

Organism: Homo sapiens
Source: Enrichr library Rare Diseases AutoRIF Gene Lists
Set type: genes associated with a disease
Resource: https://amp.pharm.mssm.edu/geneshot/

Genes (47):
- ACADM (acyl-CoA dehydrogenase medium chain)
- AGA (aspartylglucosaminidase)
- ANG (angiogenin)
- BID (BH3 interacting domain death agonist)
- CAD (carbamoyl-phosphate synthetase 2, aspartate transcarbamylase, and dihydroorotase)
- CBS (cystathionine beta-synthase)
- CCL18 (C-C motif chemokine ligand 18)
- CCL2 (C-C motif chemokine ligand 2)
- CCL3 (C-C motif chemokine ligand 3)
- CEACAM5 (CEA cell adhesion molecule 5)
- CLIC6 (CLIC family member 6)
- CXCL13 (C-X-C motif chemokine ligand 13)
- CXCR4 (C-X-C motif chemokine receptor 4)
- DAO (D-amino acid oxidase)
- EGF (epidermal growth factor)
- EHF (ETS homologous factor)
- ESRRG (estrogen related receptor gamma)
- FGF2 (fibroblast growth factor 2)
- FH (fumarate hydratase)
- FRY (FRY microtubule binding protein)
- GAN (gigaxonin)
- HMOX1 (heme oxygenase 1)
- HP (haptoglobin)
- IGHG3 (immunoglobulin heavy constant gamma 3 (G3m marker))
- IL1RN (interleukin 1 receptor antagonist)
- INHA (inhibin subunit alpha)
- KPNA4 (karyopherin subunit alpha 4)
- LPO (lactoperoxidase)
- MAL (mal, T cell differentiation protein (MAL blood group))
- MEN1 (menin 1)
- MUC2 (mucin 2, oligomeric mucus/gel-forming)
- PAM (peptidylglycine alpha-amidating monooxygenase)
- PCNA (proliferating cell nuclear antigen)
- PML (PML nuclear body scaffold)
- POLL (DNA polymerase lambda)
- PTEN (phosphatase and tensin homolog)
- PTGS2 (prostaglandin-endoperoxide synthase 2)
- REN (renin)
- SCFD1 (sec1 family domain containing 1)
- SH2D1A (SH2 domain containing 1A)
- SIGLEC11 (sialic acid binding Ig like lectin 11)
- STAT3 (signal transducer and activator of transcription 3)
- TLE5 (TLE family member 5, transcriptional modulator)
- TNF (tumor necrosis factor)
- UCP2 (uncoupling protein 2)
- VCAM1 (vascular cell adhesion molecule 1)
- VIP (vasoactive intestinal peptide)
